AIPL1-related retinopathy
Homo sapiens, GenCC gene-disease validity submissions

Identifier: MONDO:0100438

Genes (1):
- AIPL1 (AIP like 1 HSP90 co-chaperone): definitive (autosomal recessive, ClinGen) PMID:10615133 PMID:15347646; strong (semidominant, PanelApp Australia) PMID:10615133
